Organism: Homo sapiens
Source: miEAA, NPInter precursor

microRNAs (1):
hsa-mir-320a

microRNA set: TUBGCP2
